Gene set: Breast HCC-1143 PDB:200001 HCC1143 R2-1
Species: Homo sapiens
Database: Enrichr library ProteomicsDB 2020
Set type: proteins with high abundance in a cell line or tissue by mass spectrometry
Resource: https://www.proteomicsdb.org/

Genes (436):
TBPL1, SNRPD1, CPT1A, ATP6V0D2, GORASP1, ANKRD28, PCMT1, RHPN2, CDC42EP1, RTKN, OSBPL1A, NCKAP1, PSMD2, AHDC1, FBXO11, POFUT1, TPD52L1, MCTS1, STC2, NPEPPS, VPS4A, VAPB, MRPL51, EIF3E, LMTK2,
UBQLN1, PCYOX1, FLG2, RPL10A, KDM6A, KATNAL2, CLN3, CRTC1, CSPP1, PRTFDC1, FAU, FAHD1, ACBD7, PPP1R13B, PSMB5, PHF12, PCK2, NUDT8, NUDT9, SENP6, TUBB4A, SSH3, RPS6KB1, RPL7, SEPSECS,
CERS2, TSPYL2, MID1IP1, SETD7, IGSF3, TP53, RAB12, ERI3, MED27, ATP5MF, AXL, TRMT11, CSNK2A1, GNPNAT1, MASTL, HPRT1, RHOC, EDC4, QTRT1, DSC3, GPAA1, TRIP13, EEF1A2, SCAMP3, EEF1D,
DDX6, LLPH, ZHX3, PSMB3, TAX1BP3, PSMA5, SQLE, TRIM33, PSMB2, SORT1, LPIN3, RPL3, AHCY, PRPSAP1, RBP7, DTYMK, UBE4A, AP4S1, IFITM3, ASRGL1, A2M, KRT6B, THNSL1, DYNC1I1, SIK2,
TM9SF1, GET3, RUSC1, USP30, RPL9P8, GDI2, PKIB, CDK16, BAG6, ITIH2, OCRL, PISD, HSP90AA5P, SECISBP2, NRCAM, ZMPSTE24, NPEPL1, WIPI2, ESD, TRIM59, RGL2, PHLDA3, CYP1B1, ARPC1A, WDFY3,
SLC31A1, GFUS, SMPD2, DNAH10, ADAT1, SLC30A6, EVI5, ACTR2, UBOX5, NMD3, ATP6V1D, GALNT3, TRIM29, RPS3, CLTC, NOMO2, MT-ATP6, ACOT8, HEATR6, TUBA1C, CLDN3, TRERF1, PDCD6, RPL17, ACOT7,
FAM120C, ARFGEF3, MB, NUDCD1, MVK, PDPK1, RPL21, TBC1D9B, TMEM181, PTPA, RP9, ADISSP, PABPC1, TBX3, AFP, RPL18A, UMPS, NAA38, SLC3A2, TBL1X, AP4B1, SEC16A, IGFBP7, RPL24, CCND1,
NOTCH3, ADCK1, PNPLA2, CA2, GSTZ1, IP6K1, OSBPL6, DHTKD1, UFM1, ATIC, ABHD11, PAFAH1B1, MRPS17, PARP16, PHF21A, DCUN1D4, ECE1, NHSL1, BOLA2B, RAB21, TFG, PNP, ACP2, POLI, SERPINF2,
ELAPOR1, MYG1, TTLL12, ITPKC, BOLA1, EPC1, PRDX5, GRHL2, H1-10, CRKL, MTO1, SMG5, COMT, PNPO, HMOX2, RPP40, MAPK3, INPP4B, GDAP2, ZDHHC13, DDT, CDAN1, SDSL, TADA1, L2HGDH,
COG7, MAPK1, DOP1B, CAND1, SREBF2, ZBTB2, RPL23, ITIH3, ABCG1, TMEM161A, SLC44A2, WWOX, REEP4, YIPF6, TTPAL, PCGF3, ANKRD16, LXN, CSTB, SDF2, PARD6B, KLC3, FAM120A, ABHD12, PPT1,
CRYAB, SPAG9, ARHGAP39, NDEL1, TOR1B, DUSP23, FASN, CBFA2T2, SLC39A6, DERL1, PRMT5, ASNS, SERPINA7, PCBP1, MLYCD, GART, CLK2, TRMU, ANGEL2, CA8, PSMG3, MEPCE, DNPEP, ADI1, RALGAPB,
FEZ2, WDR45, FLCN, PSMD5, SULT2B1, SERPINF1, FCER1G, LARP6, PROM2, SMPD1, MAL2, PLXNA2, PPP1R13L, S100A13, EIF3F, FAM91A1, APPBP2, CNOT4, HSPH1, YIPF3, FKBP3, COPE, ZFTRAF1, VPS4B, SHC1,
VARS1, SEPHS1, ATG5, HSPA13, LMAN2L, PIN4, LRRC8E, LATS1, ALG2, SRM, FAIM, TBCD, CSDE1, FAAP100, PZP, PTPRK, ABAT, LETMD1, DYNLT1, ACTR3B, NRP1, MED13, DYNLRB1, STARD13, BTF3,
TMEM39A, KRTCAP2, USP32, PSMF1, SEPHS2, PCBD2, OTUB1, IMPDH1, TTC21B, MOB1A, ASS1, CASZ1, SYPL1, TRIM4, CDK18, RASA1, EOGT, ORMDL2, MYO5C, ITGB8, NUDT14, TMEM205, ALG12, C2orf72, TFRC,
G6PD, HACL2, ENOSF1, ZDHHC3, C6orf89, NRAS, ATP6V0C, GAA, PYCR1, HSP90AB4P, GSTK1, RAC1, HIKESHI, EXOC3, TPCN1, CCT7, NIPSNAP1, PICK1, RPS16, VANGL1, STRN3, FBXO22, PSMA1, SERPINC1, PHKG2,
PSPH, MCCC2, KDELR3, EIF3B, SNX14, TRUB2, DOLPP1, TPBG, MYADM, RABIF, PRMT6, TNRC6C, MANSC1, PPM1E, CCNT2, AP4M1, FITM2, HELB, RAE1, LYST, RPL4, DOCK6, SLC35E1, FKBP4, DAG1,
GYG1, XXYLT1, IRS2, XPOT, SLC25A17, NCOA4, PPIC, SEC14L2, IGF1R, NAGLU, GAN, XPNPEP3, G3BP1, PSMB1, REST, TRIM65, FBP1, EPPK1, RPS15A, BARD1, BCOR, RAB1B, EIF4A1, TMEM43, B3GLCT,
TACSTD2, TRIM14, AHNAK2, HLCS, ABCA13, ZYG11B, CRTC2, MRPL27, ROS1, ERF, B4GALT7
